Organism: Danio rerio
Source: Gene Ontology annotations
Aspect: molecular function
Evidence codes: IDA direct assay

Genes annotated directly (1):
- kcnh3 (potassium voltage-gated channel subfamily H member 3): enables, IDA PMID:29567795

GO term: CNBH domain intrinsic ligand binding
Interacting selectivity and noncovalently with a cyclic nucleotide mimicking protein motif that is part of the same protein. The CNBHD is a domain on KCNH channels that creates a binding pocket on the KCNH channel that resembles the cyclic nucleotide- binding domain on other ion channels. It binds to a peptide motif that is part of the same protein rather than a cyclic nucleotide.
Identifier: GO:0106151
Parent terms: is a protein binding
